# PARAGANGLIOMA AND GASTRIC STROMAL SARCOMA

Organism: Homo sapiens
Source: DisGeNET, curated associations
Class: Disease or Syndrome

Associated genes (6):
- SDHB (succinate dehydrogenase complex iron sulfur subunit B): score 0.76; CTD, GENOMICS_ENGLAND, ORPHANET; 4 papers
- SDHD (succinate dehydrogenase complex subunit D): score 0.76; CTD, GENOMICS_ENGLAND, ORPHANET; 1 papers
- SDHC (succinate dehydrogenase complex subunit C): score 0.62; CTD, ORPHANET; 1 papers
- TP53 (tumor protein p53): score 0.30; GENOMICS_ENGLAND; 0 papers
- VHL (von Hippel-Lindau tumor suppressor): score 0.30; GENOMICS_ENGLAND; 0 papers
- TMEM127 (transmembrane protein 127): score 0.30; GENOMICS_ENGLAND; 0 papers

UMLS: C1847319
